Organism: Homo sapiens
Source: Harmonizome dataset GeneRIF Biological Term Annotations
Set type: biological term
Association: gene-biological term associations from literature-supported statements describing functions of genes
Measurement: association by literature curation

Genes (16):
- CD48 (CD48 molecule)
- STAT3 (signal transducer and activator of transcription 3)
- CARM1 (coactivator associated arginine methyltransferase 1)
- TOP2B (DNA topoisomerase II beta)
- RELB (RELB proto-oncogene, NF-kB subunit)
- PRKD1 (protein kinase D1)
- CTR9 (CTR9 component of Paf1/RNA polymerase II complex)
- TBK1 (TANK binding kinase 1)
- ARF1 (ARF GTPase 1)
- ICAM1 (intercellular adhesion molecule 1)
- CD58 (CD58 molecule)
- FAS (Fas cell surface death receptor)
- F2RL1 (F2R like trypsin receptor 1)
- TMED2 (transmembrane p24 trafficking protein 2)
- NFKB2 (nuclear factor kappa B subunit 2)
- PCBP1 (poly(rC) binding protein 1)

Gene set: signaldependent
